# his-tRNA iModulon

Organism: Salmonella enterica Typhimurium LT2
Source: iModulonDB, dataset core
Method: independent component analysis of an RNA expression compendium
Expression variance explained: 0.40%

Member genes:
- hisG (STM2071): ATP phosphoribosyltransferase [Nucleotide transport and metabolism]
- hisD (STM2072): histidinal dehydrogenase [Amino acid transport and metabolism]
- hisC (STM2073): histidinol phosphate aminotransferase [Amino acid transport and metabolism]
- hisB (STM2074): imidazole glycerol-phosphate dehydratase [Amino acid transport and metabolism]
- hisH (STM2075): glutamine amidotransferase [Amino acid transport and metabolism]
- hisA (STM2076): N-(5'-phospho-L-ribosyl-formimino)-5-amino-1-(5'-phosphoribosyl)-4-imidazolecarboxamide isomerase [Amino acid transport and metabolism]
- hisF (STM2077): imidazole glycerol phosphate synthase [Amino acid transport and metabolism]
- hisI (STM2078): phosphoribosyl-AMP cyclohydrolase [Amino acid transport and metabolism]

Regulator: his-tRNA
Category: Uncharacterized
Overlap with the known regulon: precision 100%, recall 100%
